eef1a1
Homo sapiens, Harmonizome dataset GeneRIF Biological Term Annotations

eukaryotic translation elongation factor 1 alpha 1. This gene encodes an isoform of the alpha subunit of the elongation factor-1 complex, which is responsible for the enzymatic delivery of aminoacyl tRNAs to the ribosome. This isoform (alpha 1) is expressed in brain, placenta, lung, liver, kidney, and pancreas, and the other isoform (alpha 2) is expressed in brain, heart and skeletal muscle. This isoform is identified as an autoantigen in 66% of patients with Felty syndrome. This gene has been found to have multiple copies on many chromosomes, some of which, if not all, represent different pseudogenes. [provided by RefSeq, Jul 2008] (NCBI Entrez Gene Database, 1915)

Set type: biological term
Association: gene-biological term associations from literature-supported statements describing functions of genes
Measurement: association by literature curation

Genes (14):
ABTB1, EEF1A1, EEF1A2, GAPDH, HNRNPL, IL6, IMPG1, NONO, PASK, SORBS2, SRSF1, TP53, TP73, UBD
